# copper ion binding

Organism: Sus scrofa
Source: Gene Ontology annotations
Aspect: molecular function
Evidence codes: IBA biological aspect of ancestor; IEA electronic annotation; ISS sequence or structural similarity

Binding to a copper (Cu) ion.

Genes annotated directly (11):
- AOC1 (amine oxidase copper containing 1): enables, IEA; ISS
- CUTA (cutA divalent cation tolerance homolog): enables, IBA
- CUTAL (cutA divalent cation tolerance like): enables, IBA
- IL1A (interleukin 1 alpha): enables, ISS; IEA
- MT3 (metallothionein 3): enables, ISS
- PRND (prion like protein doppel): enables, IBA; IEA
- PRNP (prion protein): enables, ISS; IEA
- SLC31A1 (solute carrier family 31 member 1): enables, ISS; IEA
- SNCA (synuclein alpha): enables, IEA; ISS
- SOD1 (superoxide dismutase 1): enables, IEA; IBA; ISS
- TP53 (tumor protein p53): enables, ISS

Genes annotated directly: enables, IEA; IBA (6):
- AOC2 (amine oxidase copper containing 2)
- LOC100520329 (amine oxidase [copper-containing] 3)
- ATP7B (ATPase copper transporting beta)
- SOD3 (superoxide dismutase 3)
- CCS (copper chaperone for superoxide dismutase)
- LOC110256000 (amine oxidase [copper-containing] 3)

Genes annotated directly: enables, IEA (26):
F8, OR4E2, LOXL2, COX17, CP, ATP7A, LOXL3, CPHL1, LOXL1, DBH, MOXD1, APOA4, SCO2, F5, LOXL4, MOXD2, ANG, HEPHL1, HEPH, COMMD1, PAM, LOX, S100A5, COX2, GPC1,
COX11

Further genes annotated to more specific terms (2):
SNCG, SUMF1

Identifier: GO:0005507
Synonyms: copper binding
Parent terms: is a transition metal ion binding
Child terms with annotated genes: cupric ion binding (1); cuprous ion binding (3)
